Organism: Candida tropicalis MYA-3404
Source: Gene Ontology annotations
Aspect: molecular function
Evidence codes: IEA electronic annotation

Genes annotated directly (1):
- COX17: enables, IEA

Further genes annotated to more specific terms (1):
CCS1

GO term: copper chaperone activity
Directly binding to and delivering copper ions to a target protein.
Identifier: GO:0016531
Synonyms: copper carrier activity
Parent terms: is a metallochaperone activity
Child terms with annotated genes: superoxide dismutase copper chaperone activity (1)
